Disease: congenital myasthenic syndrome 10
Species: Xenopus laevis
Database: Alliance of Genome Resources disease annotations
Description: A congenital myasthenic syndrome characterized by autosomal recessive inheritance of a postsynaptic defect affecting endplate maintenance of the NMJ and development of limb-girdle weakness in the first decade of life that has material basis in homozygous or compound heterozygous mutation in the DOK7 gene on chromosome 4p16.
Identifier: DOID:0110668
Synonyms: CMS10; CMS Ib; congenital muscular dystrophy merosin-positive; congenital myasthenic syndrome type Ib; LGM
Parent terms: is a congenital muscular dystrophy; is a autosomal recessive disease; is a congenital myasthenic syndrome
Evidence codes: IEA electronic annotation

Associated genes (2):
- dok7.L (docking protein 7 L homeolog): implicated via orthology, IEA based on DOK7 (Hsa)
- dok7.S (docking protein 7 S homeolog): implicated via orthology, IEA based on DOK7 (Hsa)
